Gene group: Ion channels by channel type
Species: Homo sapiens
Database: HGNC gene groups
Identifier: HGNC group 292
Parent terms: subgroup of Ion channels
Child terms with annotated genes: Sodium channels (23); Calcium channels (38); Potassium channels (KCN) (79); Chloride channels (29); Pannexins (PANX) (3); Porins (17); Gap junction proteins (GJ) (22); ORAI calcium release-activated calcium modulators (ORAI) (3); Calcium homeostasis modulators (CALHM) (6); Piezo type mechanosensitive ion channel components (PIEZO) (2)

Sodium channels (23):
SCN3B ASIC1 SCN2B SCN8A ASIC5 ASIC2 SCNN1G NALCN SCN3A SCN5A SCN1A SCNN1A SCNN1D SCNN1B SCN9A SCN4A SCN11A SCN2A SCN10A SCN1B SCN4B ASIC4 ASIC3

Calcium channels (38):
CACNG7 CACNA1F CATSPER2 RYR3 TPCN1 CACNG6 ITPR2 CACNA1C CACNG4 CACNA2D4 RYR1 CACNG3 RYR2 CACNA1D CATSPER3 TPCN2 CACNA1G CACNB3 CACNA2D1 CACNG5 CACNG1 CACNG8 CACNA2D3 CACNB4 CACNA1A
CACNA1H CATSPER4 CACNA1I CACNB1 CATSPER1 ITPR3 CACNA1S CACNB2 CACNA1E CACNA2D2 ITPR1 CACNA1B CACNG2

Potassium channels (KCN) (79):
KCNA1, KCNA10, KCNA2, KCNA3, KCNA4, KCNA5, KCNA6, KCNA7, KCNB1, KCNB2, KCNC1, KCNC2, KCNC3, KCNC4, KCND1, KCND2, KCND3, KCNF1, KCNG1, KCNG2, KCNG3, KCNG4, KCNH1, KCNH2, KCNH3,
KCNH4, KCNH5, KCNH6, KCNH7, KCNH8, KCNJ1, KCNJ10, KCNJ11, KCNJ12, KCNJ13, KCNJ14, KCNJ15, KCNJ16, KCNJ18, KCNJ2, KCNJ3, KCNJ4, KCNJ5, KCNJ6, KCNJ8, KCNJ9, KCNK1, KCNK10, KCNK12, KCNK13,
KCNK15, KCNK16, KCNK17, KCNK18, KCNK2, KCNK3, KCNK4, KCNK5, KCNK6, KCNK7, KCNK9, KCNMA1, KCNN1, KCNN2, KCNN3, KCNN4, KCNQ1, KCNQ2, KCNQ3, KCNQ4, KCNQ5, KCNS1, KCNS2, KCNS3, KCNT1,
KCNT2, KCNU1, KCNV1, KCNV2

Chloride channels (29):
- ANO1 (anoctamin 1)
- ANO10 (anoctamin 10)
- ANO2 (anoctamin 2)
- ANO3 (anoctamin 3)
- ANO4 (anoctamin 4)
- ANO5 (anoctamin 5)
- ANO6 (anoctamin 6)
- ANO7 (anoctamin 7)
- ANO8 (anoctamin 8)
- ANO9 (anoctamin 9)
- BEST1 (bestrophin 1)
- BEST2 (bestrophin 2)
- BEST3 (bestrophin 3)
- BEST4 (bestrophin 4)
- CFTR (CF transmembrane conductance regulator)
- CLCN1 (chloride voltage-gated channel 1)
- CLCN2 (chloride voltage-gated channel 2)
- CLCN3 (Cl-/H+ antiporter 3)
- CLCN4 (Cl-/H+ antiporter 4)
- CLCN5 (Cl-/H+ antiporter 5)
- CLCN6 (Cl-/H+ antiporter 6)
- CLCN7 (Cl-/H+ antiporter 7)
- CLCNKA (chloride voltage-gated channel Ka)
- CLCNKB (chloride voltage-gated channel Kb)
- LRRC8A (leucine rich repeat containing 8 VRAC subunit A)
- LRRC8B (leucine rich repeat containing 8 VRAC subunit B)
- LRRC8C (leucine rich repeat containing 8 VRAC subunit C)
- LRRC8D (leucine rich repeat containing 8 VRAC subunit D)
- LRRC8E (leucine rich repeat containing 8 VRAC subunit E)

Pannexins (PANX) (3):
PANX1, PANX2, PANX3

Porins (17):
- VDAC2 (voltage dependent anion channel 2)
- AQP1 (aquaporin 1 (Colton blood group))
- AQP4 (aquaporin 4)
- AQP5 (aquaporin 5)
- VDAC1 (voltage dependent anion channel 1)
- AQP2 (aquaporin 2)
- AQP9 (aquaporin 9)
- MIP (major intrinsic protein of lens fiber)
- AQP6 (aquaporin 6)
- AQP12B (aquaporin 12B)
- AQP3 (aquaporin 3 (Gill blood group))
- AQP8 (aquaporin 8)
- VDAC3 (voltage dependent anion channel 3)
- AQP11 (aquaporin 11)
- AQP7 (aquaporin 7)
- AQP10 (aquaporin 10)
- AQP12A (aquaporin 12A)

Gap junction proteins (GJ) (22):
GJA10, GJA5, GJD4, GJB6, GJB2, GJA8, GJA4, GJA3, GJB3, GJC1, GJD3, GJA9, GJC2, GJB5, GJB4, GJA1, GJC3, GJB1, GJD2, GJE1, GJB7, GJA6P

ORAI calcium release-activated calcium modulators (ORAI) (3):
- ORAI1 (ORAI calcium release-activated calcium modulator 1)
- ORAI2 (ORAI calcium release-activated calcium modulator 2)
- ORAI3 (ORAI calcium release-activated calcium modulator 3)

Calcium homeostasis modulators (CALHM) (6):
- CALHM1 (calcium homeostasis modulator 1)
- CALHM2 (calcium homeostasis modulator family member 2)
- CALHM3 (calcium homeostasis modulator 3)
- CALHM4 (calcium homeostasis modulator family member 4)
- CALHM5 (calcium homeostasis modulator family member 5)
- CALHM6 (calcium homeostasis modulator family member 6)

Piezo type mechanosensitive ion channel components (PIEZO) (2):
- PIEZO1 (piezo type mechanosensitive ion channel component 1 (Er blood group))
- PIEZO2 (piezo type mechanosensitive ion channel component 2)
